Segawa syndrome pathway
Homo sapiens, Rat Genome Database Pathway Ontology annotations

A movement disorder caused by defects in the tyrosine hydroxylase enzyme that converts tyrosine to L-DOPA, the precursor of dopamine in the dopamine biosynthetic pathway of the other two catecholamines downstream of it, norepinephrine and epinephrine.

Identifier: PW:0001612
Parent terms: is a movement disorder pathway
Evidence codes: EXP inferred from experiment

Genes annotated directly: EXP from SMPDB (8):
DHFR CBR1 GCHFR GCH1 SPR QDPR AKR1B1 PTS
